Organism: Homo sapiens
Source: miEAA, miRTarBase mature

microRNAs (1):
- hsa-miR-548a-5p

microRNA set: IFT88
